# POU1F1

Organism: Homo sapiens
Source: Harmonizome dataset JASPAR Predicted Human Transcription Factor Targets 2025
Set type: transcription factor
Association: target gene-transcription factor associations predicted using known transcription factor binding site motifs
Measurement: association by computational motif search

POU class 1 homeobox 1. This gene encodes a member of the POU family of transcription factors that regulate mammalian development. The protein regulates expression of several genes involved in pituitary development and hormone expression. Mutations in this genes result in combined pituitary hormone deficiency. Multiple transcript variants encoding different isoforms have been found for this gene. [provided by RefSeq, Jul 2008] (NCBI Entrez Gene Database, 5449)

Genes (2500):
H4C15, H3C7, OR4M2B, COPS2, ZNF750, CNKSR2, ASDURF, ARTN, PRR20E, OTOL1, CDH19, OR1C1, AKAP17A, H2BC4, OR8U1, ZFHX4, SPINT4, MSR1, OR5D16, TMEM225B, OR2AJ1, RAB33B, NT5C1B-RDH14, OR4M1, SEMA3C,
CARD6, IGSF6, SNTG1, TAS2R39, FCRLB, CSN1S1, ADH1B, PYDC2, DLC1, OR56B2, HBB, HSFY2, CCDC196, ITGA10, KCNK2, PCDHB6, TTC8, CTSC, ZKSCAN3, DEFB112, KRTAP19-5, DSPP, OR4C16, SLCO1B3-SLCO1B7, OR13D1,
BPNT1, CPA4, WFDC3, DNTTIP1, TOX4, MEP1A, OR5H14, EBLN2, KRTAP21-3, NFATC4, KLRC4-KLRK1, CPLX4, MMP27, AFM, RGS18, LOC100996750, OR6C1, PPARGC1A, PTPRQ, OR4N5, MGAT4C, FGF12, OMD, WASH8P, PGBD1,
APELA, BUB1B-PAK6, OR10H3, OR52N1, OR2T11, PMCH, S1PR1, CA1, OR2M4, DAPK1, SRPK2, NBDY, GMNC, RRH, ABCA9, CLDN12, PNLIPRP3, PNKD, NPVF, CHURC1-FNTB, KRTAP6-3, HBS1L, GPX2, PROX2, SPATA45,
ZNF547, RPL4, SCYGR10, IFNG, ZNF536, TPH2, OR10K2, ADH1A, ASB17, SPAST, OR2AK2, LIPJ, CFH, BMP5, EYS, CST8, GRID2, KLRC4, TRIM64, PMEL, FAM13B, PRPSAP2, GLYAT, GCG, ADH7,
KCNU1, LMOD2, ART4, KRT28, OR2T5, SELENOP, CCDC70, CLEC2D, IBSP, CP, EMB, OR6C3, VSIG1, TRIM49D2, CSRNP3, TAS2R8, NYAP2, OR5H2, LRRC19, CD163, IDO1, SLC39A8, ZP4, P2RY13, C1GALT1,
CRYGC, SPARCL1, PRDX5, POSTN, RNASE9, ZSCAN26, OR8H3, CEACAM21, PBOV1, F13B, MYRFL, SLC22A1, RGL4, ASIC5, OR7E24, VCX3B, CLCA2, ARHGEF7, OLFM3, PIMREG, PDE8B, IL2, ADPRH, GABRA2, PRKAB1,
COQ7, OR6C6, PTP4A1, TRIM6-TRIM34, OR5D18, OR2L5, SGCG, CXCL11, PCDHGA5, GFRAL, TMPRSS11D, GJA10, OR5T1, GPR22, HHAT, MGAT4A, ZNF30, KPNA2, PLEKHG7, VSIG2, KDM4F, FCRL4, TECPR2, CINP, CHURC1,
CHEK1, ZNF530, CD163L1, SLCO1B3, CDH12, APBB1IP, FBXO28, KCNH7, PLAAT3, OR5AC2, GNAT3, CPE, KCNJ16, KLRC3, EQTN, C1QTNF7, ICE1, FSBP, TRPC1, DMGDH, SRI, SUMO4, KDM3A, CXXC1, RIT2,
OR12D2, ANKEF1, LOXL2, RXRG, LGALS3, PRKG1, IL18RAP, OR13A1, GLYATL3, OR2T12, DCAF8L2, EXOC1, DIO2, AKR1C1, CFAP54, OR2G6, NDUFB4, COL14A1, KLRK1, KLHL41, MFSD11, SLU7, PTTG1, OR1S1, LDB2,
DDI2, EXT2, DAOA, PLA2G5, SLC15A5, TAS2R9, A1CF, CHST7, H2AC11, PCDHGA9, ADAM7, PCDHA3, DISP1, ADAMDEC1, PCNX4, LRRC9, CCR8, NME9, KRTAP4-9, CAVIN4, API5, OR2D3, CLEC1B, TARP, TRIM48,
GALNT15, AGR3, OR4A16, ZNF302, RPA3, HINT1, CCR6, DHRS9, PRR23D2, SPATA31A7, SPATA31A5, SPATA31A6, LIPH, OR10G3, NPS, LRRC70, ADGRF4, OR10H4, KCNH8, ZNF589, RAB43, ERICH2, FGB, ENAM, STAT4,
RGS5, GIMAP4, PPM1D, FTO, PBLD, COL28A1, PRKAB2, SCG2, PPBP, CSNK2A2IP, BSPRY, SLC28A2, GPR141, FAAH2, DEFB110, SULT1E1, CIITA, RPS23, OR6C2, SPINK14, TSPAN13, ZFYVE19, MUC19, DAB2, CD180,
CCL23, KRT40, JAM3, NDST1, CCDC54, FOLR2, SLC38A1, IQCJ-SCHIP1, LUM, SPADH, KRT20, KRTAP3-3, MAPKAPK5, MTHFD2L, FBXO34, TSPAN19, EIF3F, RFPL4AL1, PHF14, CUZD1, SMG9, PRDM9, SLC35A3, ZNF532, GSTO1,
ZC3HAV1, KIR3DL1, PPP1R3A, OR4B1, SRFBP1, F2RL2, GPR183, OR4S1, FANCC, FOXG1, OR5M1, SPATA31F1, KRTAP13-3, HNRNPCL4, POU2F1, C1QTNF9, BCHE, RFPL4A, IFNA4, ACTL8, OR2A2, ZNF585B, ING4, OR2H2, CCDC81,
SENP6, ITGB1, WNT16, MEPE, PPP4R4, TFEC, AKR1C4, CROCC, CASD1, SNRPN, ALKBH3, OR4F17, STRIT1, RCBTB2, TRIML2, RPAIN, IL20RB, NENF, MAGT1, ATF5, EHF, RPN2, TSHB, MBNL1, HMGXB4,
GPR85, LRRC4C, NXF2B, OR51T1, OR4A15, PHF24, WFDC10A, OR10A7, RPL27, MSTN, LDHB, PTRH2, HTN3, SCHIP1, COASY, TM4SF5, MMP7, ANKRD53, OR11H1, OR11H12, SBDS, CTAGE8, CAPN3, SPATS2, CADPS,
ALPK1, ITFG1, ZNF202, DHRS2, PFKFB2, MNAT1, JMY, CDC16, ALDH1A1, KRTAP20-4, CRX, ZNF729, TXNDC9, SLAMF6, LAMP5, ADAMTS19, CD300E, BTN1A1, PLCL2, HPRT1, ERVH48-1, CLVS2, ETFRF1, FPGT-TNNI3K, SNURF,
EPGN, OR13H1, PCDHGB1, TAS2R41, MPG, SLCO1B1, APLP2, FAM47E-STBD1, TLR7, GSTO2, SERPINI2, CUBN, CYP2C9, KLRF1, MMP12, RMDN1, CPNE3, EXOC1L, IL6, TEX50, OR4K2, CCL14, OMG, SMCO1, GNB5,
SSU72L6, HEPACAM2, OR8A1, IRF2-DT, OR14L1, OR5H6, PXYLP1, HPGDS, DDX42, VWA3B, SELL, OR52K2, IFNA8, DEFB105B, PRAMEF26, ZNF718, MKRN2OS, ZNF426, RFC3, EBLN1, BAHCC1, ARHGEF33, PCM1, CLCN3, NEK1,
ZBTB6, LUZP2, BPY2B, BPY2, OR2J3, TPST1, DEFB114, ZNF518A, BASP1, TMEM17, DUSP19, SOS1, HTATIP2, HMGCR, TRMU, PLPP6, JADE1, GPR160, IRAG2, TM4SF20, FMO4, PHF20L1, OR10A3, IGSF9, TCEAL2,
ABCA8, UBXN4, WDR76, KLRF2, OR2F1, MAGED2, MYH1, EVI5, REG3G, MYL1, PLD3, ALDH3B2, SLC18B1, SCPPPQ1, OR2L13, GNE, GRIK5, ETFBKMT, PARVB, BMP10, FAM240B, SNRNP27, HRNR, TNFRSF17, KLRC2,
SLC38A9, OR4C11, FCER1A, NUSAP1, ASXL3, RAB12, NUBPL, SH3RF2, MTR, CD86, MINDY2, USP20, AGTR2, SPDYA, SCRN3, CIRSR, OR4X1, PCDHGB5, OR2L3, ZNF326, MCCC2, TDO2, DHX30, OR2T6, ZFYVE26,
ZNF543, XIRP2, OSGEPL1, AFF1, OR5H1, FAM3C, SPATA31A1, OR8D4, TRAT1, OR4S2, MFAP1, TAS2R16, GHRHR, LRRC17, DEFB113, MACC1, OR3A3, ARL14EPL, CTR9, GNG2, CDH20, KCNJ13, RSPH4A, FAM81B, LLPH,
KCNA10, KRTAP27-1, TPSAB1, OR14A2, CABCOCO1, ZC2HC1C, ARHGEF9, CYTIP, OR10G7, SMPDL3A, CPA2, BCS1L, MARCHF9, ZNF354A, CFAP126, LMO3, BRPF3, RBMXL2, DPP9, CCNB2, OR5A2, CYLC2, OR8I2, STYX, UQCC3,
SNRPB2, MACIR, MPP7, OPN5, PPP2R3A, HOMER2, HEXIM1, CALHM4, GSTA3, TMPRSS15, SYT1, OR2T27, TPD52, TARS2, ASB14, OR5H15, FDCSP, KLC1, STX19, KLRC1, VPS26A, OR2J2, MREG, ALDH8A1, CYP7A1,
KCNAB1, OR4L1, PPP4R2, OR5AK2, OR56B1, GYPE, GIMD1, PRMT1, CYP2C18, VCX, COPS5, OR14C36, NADK, CXXC5, OR14A16, DSG2, SERINC2, KCTD20, PXT1, TRO, CREBL2, NAALADL2, ATF7IP, NHLH1, TERF2,
ZACN, SAMD7, FAM3B, IMP4, PEX14, ABCB5, DTX4, CLOCK, BBX, OPN3, SEPSECS, ZDHHC6, HIF1AN, NAALAD2, APOOL, GPRC6A, TAX1BP1, CFHR5, MS4A3, CHAMP1, HNF1A, BEST3, ARCN1, TAS2R30, SCML4,
ZNF658, SIPA1L1, ARSG, ITGB6, LRIT3, ZFHX3, ZNF354B, CCT7, PRADC1, SOSTDC1, SUGCT, NDUFB3, HYCC2, RNF212B, LIPF, SCO1, NPBWR1, XRN2, IHO1, HDX, GARIN1A, GSPT2, GRWD1, OR6C76, DNAJC17,
SEPTIN14, CRB3, RERG, SSU72L3, SCYGR6, FSTL5, TGFBR1, TMEM125, ZRANB1, OR4C45, LRRIQ1, PCDHA11, HEPH, LURAP1L, TMEM255B, FUBP3, TRAPPC3L, OR5M11, TMT1A, OR6N1, RPTN, TMPRSS11E, LIPN, OR4C6, TRAFD1,
ACKR4, BICRAL, LIPI, TM4SF4, PLS1, APOBEC1, USP29, OR6Y1, TDRD15, P2RY8, CCNT2, TEK, RAB14, SLC22A5, LDHAL6A, PLEKHG1, CD226, GALNT1, VN1R1, OR4F15, OVCH2, ZFC3H1, RGS3, MFF, TRIP4,
PCLAF, CLDN18, NPR1, ZNF383, TINAGL1, FAM221A, NPRL3, REXO2, SPATA18, AOAH, DPPA3, ROCK2, KCNJ2, SLC3A1, OR4K15, TNFAIP6, NAGLU, MYBPC1, GPD2, SLC14A2, FMN2, FBF1, LITAF, PAICS, C4BPB,
EXOSC3, EPCIP, ZBED3, PDE6C, B3GNT6, KRTAP29-1, CRYAB, ZBTB8A, KIFAP3, HIVEP2, STOML3, FCGR2B, UCK2, TAFA2, NAA11, OR8J2, SLC25A27, CYP39A1, MRS2, CLEC17A, ADA2, STT3A, KLHL36, GPX6, CDR2L,
MGAM2, KCNMB3, OR2AP1, SLC31A2, PLGLB1, COG6, GPR82, TECRL, PRC1, OR2L8, ATP6V1G3, MANEA, ABCD2, RRAGB, CFHR2, LRIG3, KRTAP21-2, JHY, DNAI7, ARMCX5-GPRASP2, RB1CC1, KRCC1, NLRP8, OR4C13, MRAP,
EGF, LPO, PCDHB2, FAM111A, CCNI, MBD3L2B, RAB6C, IFT122, A2ML1, KRTAP17-1, AICDA, MALRD1, TNFSF18, KIT, RIPOR2, PCDHA13, SLC16A10, LYZL1, MYOT, GMPR2, LRRC39, UBE2E1, DSG1, ZP2, RPS3,
POU2AF2, RAB40AL, CHRFAM7A, OR1L6, NRP2, HOXD8, ZNF460, LRRTM3, IVL, KLHL15, SDC2, CDC73, RTL9, DNAJC6, LOC105378220, IRAK2, TAS2R50, ACTR3, TRIM2, UBA5, TCF7L2, NOL6, KRTAP19-6, ANKRD33, TRIM39,
DKK2, ADGRE2, FBXO25, CCL8, TANGO6, ANKRD30B, ASAH2, USP25, RNF13, SHOC2, AHSP, TMEM198, NPIPB15, NUP205, CLDN10, TMEM63C, CHST11, CCL18, ASIC2, TIFA, HSFY1, OR5K3, NDUFS6, ZFYVE16, ZBTB1,
OR5AL1, OR10Z1, ZNF84, KRT24, OR8K1, OR10A4, ADAMTS6, SPRR4, KLHL4, TBC1D13, IKZF3, CYSLTR1, NUDT4, NAV2, MON1B, A2M, IL36R, TMEM248, CRLS1, FCRL3, SATL1, ZNF711, KCNJ15, USP17L1, MRLN,
ZNF225, PIKFYVE, KCNRG, TPRN, SIDT1, IDH1, SMAD9, ATP1B3, GPHRA, SELENOI, EFCAB5, RAPGEF4, OR7G2, PCYT1B, SPDYE8, GALNT14, TPRX1, CDH18, NOBOX, KIF2B, OR5K2, CDC20B, ZNF766, MRAP2, AP2B1,
CDH10, POU3F4, MARCO, SERPINE3, MIMS2, AAR2, CR2, UTP14C, GABARAPL1, IGBP1, FAF2, OR9H1, KLHL7, ANKUB1, CD200R1L, METTL9, SPMIP11, ATF6, TSEN2, DAG1, KLF5, FPR2, NHLH2, OR1K1, SPTA1,
VEGFD, EXOC4, PHLDB2, BAAT, FILIP1L, MED12, AKR1B10, SCN3A, METTL21C, CLEC6A, GPR15, SPSB2, UGT2A1, FZD6, OR9A4, IFI44L, CWC27, LYPLAL1, ZNF33A, OR2G2, MIURF, GRAMD2B, PINX1, MC4R, CFAP107,
FMO1, UQCRC2, RXFP1, CPHXL, PLA2G2D, SYT12, HAO2, AASDHPPT, FRRS1, TRMT112, NDNF, KERA, ZBBX, SLC34A2, CLEC12A, PRRG4, OR8H2, OR4C15, IFIT1B, TUBA4A, GABARAPL2, CMTM8, EXOC6, ARID1B, BAALC,
PRAMEF8, OR4D11, OR4K5, SERPINB7, CHMP7, POLH, ACRV1, GRIA1, CGRRF1, AKR1E2, FOXN3, KANSL1, ZBTB10, TMEM144, SLC18A1, CNTN6, CPO, BTN3A3, PTTG2, HAX1, DBF4B, COPS3, SLC30A6, UBA2, HOXC6,
CPB1, HSD17B2, AGTR1, TAS2R13, RGPD1, TRMT10C, SFRP4, COA6, FABP12, SLC25A36, NANOGNB, RPS24, EFCAB13, NREP, EPB41L5, TMEM71, STARD10, ARAP1, DCT, UBE2B, GDPD2, GUCY2D, SPATA21, CCDC172, TAF11L12,
OR2L2, LRRC63, WDR72, CPHXL2, MUC13, LRRC37A2, UBQLNL, HOXC4, SLFN12L, FAT4, UFM1, CNGB3, MBNL2, OR52N4, OTOR, NOXRED1, SGPP2, KICS2, BLID, SECISBP2L, MRPS27, OR5B2, TRIM58, OR52M1, ZBED6,
ZC3H11A, N4BP1, PRKG2, ABCA10, XCL1, HIGD1B, HDGFL1, KRTAP15-1, RADX, OR2J1, NUP107, CLDN14, COPB2, KGD4, GULP1, OR52E8, FDX1, TOR1AIP1, MROH9, TMEM176A, PCDHGB2, HVCN1, TMED7, OPTC, OR2K2,
PDHX, IL1RAPL1, UBN1, POLR3E, ARMCX3, OR4P4, PTPRU, LYRM9, VDAC2, GUCA1C, OSBPL1A, ZSCAN5B, ZSCAN9, ANKRD55, VAPB, TP63, TAAR2, SULT1B1, OR13G1, MS4A6E, SGCD, DAPL1, SLC22A10, RASA2, ADAMTS14,
ZNF92, KNSTRN, GOLGA8T, GOLGA8H, GOLGA8J, INO80B, MUC15, EGFL6, METTL6, PREX2, DYRK1A, RAB40A, TCIM, RPL21, SEC11C, INSL4, ASB5, DEFB131A, CCM2, DMAP1, NUFIP1, SUCNR1, CFHR3, MBOAT4, BMPER,
IGLL5, LPP, LY6S, SMCO3, ADGRB2, FCRL5, PKD1L3, USP9Y, ZNF311, KRTAP4-12, CXCL9, PLET1, RPL36A-HNRNPH2, BTK, RPL36A, CPB2, ZC2HC1B, DEFB125, FMC1-LUC7L2, FOXD4L5, TRAK2, FAM170B, GOLGA8B, PKHD1, OR1Q1,
SELENOT, RNF2, TCERG1, TMEM212, SPRR2D, OR4C46, ZCRB1, PTPN21, COL19A1, KCNN4, ZNF215, TMEM150B, NUP35, ARL13A, GOLGA6L22, GOLGA6L25, KRTAP19-4, IMPG1, HRH4, RNF138, CFAP144, RBM44, CASP4, PRAMEF1, PRAMEF2,
PM20D1, ADCY10, FIGN, CCDC117, PRPF38A, FAR2, FAM209A, SERPINA2, GYPB, CA9, NPIPB11, NPIPB12, CHRNA1, NCR3LG1, ZNF664, PCDHGA10, CAPSL, SPRR3, TAAR9, OTULINL, RBAK-RBAKDN, ADAM18, NOAZFP, PROC, FERMT2,
SH2B3, CST9, BRMS1L, FETUB, ZDBF2, DYNAP, SMLR1, TRIM4, SUMF1, SSMEM1, ARHGEF6, CALM1, ASMT, CCNA1, BCAN, GPNMB, JAML, OR7A17, SPATA3, KRTAP4-1, SLC26A4, GPX5, ZNF800, GZMK, LRRTM2,
SYNGAP1, PBDC1, KRTAP1-4, TAAR1, TBX5, ASB11, UBE2E3, H1-4, PITPNC1, EMCN, STRADB, NPFFR2, ABCA12, PCDHA7, LGSN, CRYBG1, LALBA, PRPS1L1, CRIPTO3, ZDHHC2, PCDHGA12, PCDHB3, OR5P3, ZNF300, NPL,
MYRIP, PCDHB1, SMC4, DYNC2LI1, AGBL3, OR13F1, PRIM2, MAP2K5-DT, LYRM7, LRRN4, ZNF705G, RXFP3, RNASE12, DYNLT5, FER1L5, CXCL10, IL17F, TMEM72, TBC1D23, PCDHGA6, VTA1, IL18, P2RY14, YAP1, PALMD,
DRC8, TGIF2, KLHL20, NEB, GDAP1L1, DCDC2, CD1C, SNX2, WRNIP1, OR7A10, OR5L2, TRIM22, SSB, GKN2, PCDHB11, AGMO, SLC39A13, DDR1, AIMP1, KCNAB3, POU2F3, IFNA7, BLNK, TRIM40, GAS2,
H2BC9, GASK1A, CAMLG, SLC35F4, KRTAP22-2, RFXAP, XKR8, RAB4B, SH3BGRL, HMGN5, RANBP3L, SREBF2, MYOCOS, IDO2, NEK11, FKBP14, TAPT1, SMIM20, IFNA21, WDPCP, LCE4A, SUFU, NASP, RRP1B, ZSCAN20,
MAF, EIF3B, MID1IP1, AOC2, GPR151, MYCN, OCRL, FSHR, WNT2B, HORMAD2, DEGS1, SLC24A5, GSTM5, MPLKIP, PIP4K2C, NME1, LRRC72, TYRP1, N4BP3, STON1-GTF2A1L, KIR2DL4, OR6C4, DBF4, EHHADH, MYPN,
CYP2B6, GZMA, PGR, SCN1A, OR2A12, TAS2R46, OR6P1, LARS2, TAOK1, EGLN2, PCDHB8, KLC3, CFI, TRNAU1AP, MYLK, CNDP2, E2F5, CDX4, TSHR, STARD9, GTF2H4, TAS2R3, RAB2B, PSMC1, GPM6A,
TENT2, ARID2, CCDC144A, KIAA0408, TRIM15, SSX4, FBXO10, PHF5A, TEX101, OSBPL10, CAPZA3, PLCZ1, WDR64, ANTXRL, MARCHF7, HAVCR1, ZNF559-ZNF177, DNASE1L3, MINAR1, PRR20G, TSPAN15, THAP6, TMA7, TANK, RHOJ,
KMT2A, RAB11FIP5, MAP7D3, GFRA1, DEFB130A, DEFB130B, FRMPD4, NPIPB6, NCK2, TRPC7, EPS8, GEN1, RPL11, ACOT1, KRTAP9-7, NCOA7, KCNJ1, KIR2DS4, TMCO5A, PPP3CC, MYO3A, UBIAD1, TUBB, REM2, SLC36A2,
OR52E4, DAZ2, DAZ4, TIGD1, EIF4E2, RMDN2, GBA3, GPAT4, CDRT15L2, GABRR3, CDY1, CDY2A, CEP41, NRXN1, RNF114, SLITRK6, PHF6, CTSK, NDUFA9, AKAP3, SLC22A4, ALX1, LZTS1, ZNF705A, OR5A1,
OTX2, RPP30, OR2A1, ZNF573, LYG2, NPAS3, COBLL1, PRPF38B, INTS4, TMEM209, FYB1, RNF183, RGS4, MRPS15, CMKLR2, ZNF268, DAZL, BMP4, MT3, DHDH, H3-5, ZPLD1, EPB41L1, PLCXD3, OR2B2,
PLSCR5, APOBEC4, CLEC4G, MDN1, CXCL6, PRSS54, GINS3, ST8SIA5, IFNA14, PLA2G4A, CNTNAP4, UBE2U, AIF1, WDR3, SMARCA5, TFAP2D, DMD, ALPK3, NEBL, TMEM168, TEX47, KRTAP8-1, TNNC1, HTN1, RXYLT1,
FASN, SLC7A2, SPATA6L, GABRG2, IFNA1, FUNDC2, H2BN1, FGF7, CALD1, IL36B, ZFAND2B, CCT8, PAPOLA, MAP4K2, ITGA1, PELO, RAB27B, RGS1, KTN1, STATH, BNIPL, TYR, SEC24D, OR51G2, OR51F2,
P2RY10, PMPCB, DTX3L, SALL4, RNLS, TCHHL1, GSTA1, DEFB126, ZNF292, FGL1, GJD3, RGS20, OR8J1, LDAF1, SNX16, CSAG2, PPP2R1A, AKAP11, GC, MTF2, PARP1, LITAFD, IFNA10, IFNAR2, HEXB,
ADAM20, GSTM1, GPR158, CAPZA2, TRPC6, ZFP2, SPMIP9, TAS2R19, MRPS21, RNF40, ITGA9, ABCC11, NTS, KRTAP13-4, NICOL1, LRRK2, CALHM5, RTN4IP1, MXD1, IL17D, MND1, TSGA13, METTL2A, OPN1MW3, VCL,
RBBP8, PPP1R9B, MYH2, DNAJC5B, PCDHGA1, C1GALT1C1, FREM1, SYT14, OR4K17, IFNA17, FAM217A, PKIA, FLYWCH1, LDAH, FAM110C, OR5AR1, SOCS2, GPC3, ZNF419, SLC9A4, RNASE7, RWDD1, GTF3C5, MSANTD3-TMEFF1, ADAT2,
PEX3, CLEC3A, OR5D13, DNM3, AQP9, CYP3A4, EFCAB9, OR5B12, OR10G9, RCAN1, EEF1AKMT4-ECE2, HYDIN, NXPE3, DIAPH3, CEP85, TSPAN14, HSPB1, RGS7BP, STK38L, NBPF4, METTL2B, OVOL3, SLC38A6, TRMT5, DHODH,
TPCN1, DRC10, RIPOR1, CSF2RB, INCENP, CELA2B, ANXA1, AKAP6, VN1R2, RAB7A, OR10D3, BABAM2, ZNF41, CCT6B, LSM8, BCL2L15, LINC02610, ZIM3, KCNV2, CRHBP, BPIFB4, TNKS, ZCCHC13, POLR3B, GTF3C6,
GORASP2, ZBTB33, BCO2, LAMB4, LARP7, EID3, MNDA, CCR5AS, CDK10, EPS15L1, MID2, OR1J4, TMEM156, FAM236A, BCKDHB, APOBEC3D, CD101, ZNF554, DLGAP3, SACM1L, HEATR3, CCDC177, CRK, SAA4, DUSP12,
PRELID2, SEC16B, TMPRSS11B, ROS1, TERF1, LDLRAD4, BBS10, MROH2B, RGS21, HTR3E, LPA, ZMAT2, TMEM207, OR2G3, KRT12, GPBP1, PRKD1, COLEC11, TRIM49, PCCA, MAML3, SPMIP10, VNN1, CCDC126, LYZ,
PWP2, LRGUK, CYP2C19, ABCG8, OR5D3, RNASEL, XDH, DGUOK, AGPS, ECT2, DSG3, TTPAL, SPINK8, CLIC5, FIG4, CLEC7A, HMGN3, SNRNP48, COL4A6, COL4A5, LCE3B, FITM1, MEI4, RAB3D, OR6K3,
MAP3K20, MED7, TRIM55, CCL28, OGN, GDF3, ZNF233, JPT1, TMED10, NPIPA5, PSMA8, STXBP3, CAPN13, DYNC1I1, IL37, MAP9, ZFP64, FLG, ZC3H12D, EXOSC10, OTOGL, AFAP1L1, OR52E5, ZNF577, AP3M1,
NAIP, NLGN3, FAABTP, PSMC3, HLA-DRA, CLIC6, TMEM272, ITIH6, PCSK4, REEP6, ETS1, KDM4C, WFDC6, CCL25, NEK3, LGALS9, PEX7, ZNF248, DNAJB4, KLHDC1, RPS14, CREB3L4, SPRY1, LNC-LBCS, KLHDC2,
DUSP21, OR4C3, OR6C65, FOXO3, NCBP2, ITGAL, STK11IP, TASOR2, PPOX, CLCF1, OR1E1, HNRNPC, CNGA4, FHIP1B, GOLGA8Q, GOLGA8N, SLC47A1, VPS50, GPR42, TAGAP, KRTAP1-5, ZNF81, CCR1, PSMA7, PTGES2,
SPRR1B, ADGRA3, PLP2, TAFA1, KRTAP20-1, ATXN7L3B, AKAP1, RYR1, PPIAL4E, PPIAL4D, PPIAL4G, PPIAL4H, SLC25A26, CFTR, SCAMP1, RHNO1, MEF2A, ESD, LIN28B, BCR, PTPN11, OR52E1, CCR3, TOM1, SLC11A2,
OR52A5, IQCJ, PABPC5, UBE4A, LELP1, RTRAF, OR10AG1, LAMA4, DMRTA1, VENTX, DPP10, SPINK1, ARMC3, KCNF1, PAMR1, AP4S1, PCDHGA4, TUBA8, MDFI, NPIPB8, IRF2, ZNF830, SERPINB1, POLR1E, RNF10,
GNLY, M6PR, B3GALT2, UBASH3A, FAM171B, OR8D1, DNAI2, TTLL1, SIRT1, KRT84, MXD3, GCM1, TMEM139, SGMS2, MC2R, PCDHA5, ZNF334, H2AC6, PPP2R2B, PSMD1, CYLC1, BCL9, GYG2, GALNT3, CEP290,
TMTC3, UGP2, SRRM1, SPRR5, AMPD2, FCHO1, CDH6, TCEAL4, CFAP206, IL32, TATDN3, CSRP3, CSTA, ASB15, OR4F3, UMPS, GASK1B, ZGRF1, ZC3H11C, TINAG, TAS2R60, SAMSN1, SPRR2A, RPL36, MROH2A,
HAUS6, ABRACL, G6PC2, CTSV, GRXCR1, TMEM177, CCDC159, WDFY4, GANC, NIT1, PFDN2, SPATA13, JPT2, POFUT4, PRRX1, AGTRAP, OR10R2, GSTA5, LRTM3, IDS, ZNF558, MBD3L1, SP9, PCDHGC4, ANXA8L1,
TAF15, IGSF10, CABP1, TRIM49B, TRIM49C, ANKFN1, TRIM75, CER1, LSM11, SHROOM3, OR9K2, ITLN2, HOXB1, SNX10, BCL2L12, SPINK5, EXOSC8, MYOF, KRTAP25-1, GPR21, KRTAP20-3, TAF9B, EPN1, EDDM3B, OR4Q2,
OLIG1, ACADS, TAS2R20, TEX11, ACSM6, SLC26A3, KRT222, TGFB1I1, ODAM, MAT1A, EDA, MGST2, SAP30BP, RECQL5, LYPLA2, HEATR9, SEMA6D, CEP97, CFAP161, MAPK7, MAP3K11, PCNX3, NPTN, GDF5, VIT,
GFI1B, DENND4C, ATXN1L, ARMH2, MAGEC1, HSF1, BOP1, DDIT4L, CCDC149, RSPH9, CHMP4B, MT1A, GHRH, CC2D2A, SMG8, DNAAF4, OGDH, PKN2, DCD, PCDHGB4, INTS2, PBX1, MRE11, LINC02210-CRHR1, ARHGEF38,
TAS2R40, ABCA6, TNFAIP2, PLXNA4, GABPA, IL36A, CLEC2A, GPRC5D, MEI1, ROBO2, IL4, TMPRSS3, MRFAP1, LBR, CRISP2, OR6K6, NEDD4, TNN, THSD4, PDE6D, SAMD9L, KIR3DL2, HOXA5, UBE2V2, REPS2,
FOLR3, TAS2R4, STK35, TCEAL1, OR8K5, CCL2, ZBTB40, CACNA1D, IFNB1, ZNF491, IL13RA2, MAP1LC3B2, MRPL47, NDUFB5, KRTAP23-1, DCN, PRCP, CLRN2, OR1N2, JAGN1, BLTP3A, CRYGS, TMEM102, TBC1D19, SPMIP7,
G3BP1, ZNF257, MGAT5, DYRK4, MAN2A2, PAPOLG, GM2A, ANAPC4, PLGLB2, FBXW8, NXPE4, KRT10, PCED1B, SLC15A2, SPMIP3, ZNF474, SQOR, CYBB, OR4A5, FABP9, OR11H2, TMEM100, ATAT1, EYA1, SACK1B,
DNAH6, PPIAP39, TXNDC8, CADPS2, OLFML3, CHST4, OR8B12, HBZ, PODN, CLDN24, NSRP1, MYCT1, GALNT18, CRISPLD1, MECR, DDX5, PROCR, SCYGR4, GPR17, CEACAM20, ARHGAP15, POLR1A, GKAP1, SPIC, ZMPSTE24,
PABPC3, TOMM34, DDTL, METAP2, LY96, DLL3, TTF2, INSL5, VWA2, ATP5F1D, APEX1, ANXA9, SARM1, CCL26, ETV3L, OR2I1, BCAS3, NANOS1, LSMEM1, EPC1, GRIA2, C1QTNF9B, RTCA, KRT33B, ACTR3B,
FLG2, IL15, GLB1L3, HTR1E, PRLH, MAST2, KCND2, PRAMEF33, PGM5, SRR, EIF2S3B, TMEM191B, DEFB109B, TNPO1, TMX1, GPALPP1, ATP6V0E1, DYTN, ASPN, NAP1L2, H3-3A, HMX3, RFPL1, RAB3C, GPA33,
GTF2E1, SULF1, SERTAD4, TRHDE, ERGIC3, TRIM72, HDHD5, PLCB1, CD70, MLPH, MLH3, KCTD5, GXYLT2, CCDC191, PPP1R17, UBAP1L, NKX6-1, SERPINA7, RBM46, TNIP3, YEATS4, RASGRP3, EPYC, RETREG2, DEFB128,
ADGRL2, NDUFAF5, OXSR1, COL4A2, CYB5R2, ACADM, SLC16A7, XAGE1A, PLK1, ADIPOR2, ERCC5, GON4L, UBE2K, BHLHE22, PRR5, OR51F1, ARSH, ZNF684, ANAPC15, SMIM35, OSBPL6, GPR65, HSD17B11, SEC31B, NDUFV2,
CSE1L, OR56A5, NOTO, RHAG, TEKT1, CHPT1, XAF1, MORC3, SCML1, SNRPD2, OR5T3, DDX11, MTFR1, LIX1, NLRC4, STARD3NL, CCL17, OR1I1, ZNF226, PPP1R2C, SOX17, PFDN4, HTR4, RMND5B, LTBP1,
ACSM3, FAM161A, OR2T2, PCDH18, DEFB134, OR13C8, LCE1E, GPD1L, PON1, CNTNAP5, CD247, AGBL1, ABCA13, MARCKS, FUNDC1, ANK2, MGA, SMIM33, TACO1, CENPS-CORT, TMEM181, ANKRD20A1, UTP4, FPR1, CFAP97D2,
FCAR, SLC22A7, XPNPEP3, ST13, TRAF5, ZNF26, MAGEC3, OR9G4, ANXA13, KCTD14, ADGRF1, SMOC2, DUT, TELO2, CCDC175, IL9, HDGF, H2AP, AKR1C3, IFI27L2, OSTN, OR8J3, TLR3, NAXE, PRRC1,
KIFBP, MAP2K6, CASP12, GPR33, OAZ3, OR51A7, EVA1A, ABHD10, SH2D1A, OR6T1, UBE3D, CTXN3, ZNF317, DEFB131B, SFSWAP, PROSER1, OPRPN, PLEKHF2, CCDC14, SEC23B, BBOX1, LPAR5, TSPAN12, MPZL1, HPSE2,
OR4D1, CILK1, ITPRID2, DTHD1, TREH, DYNC2H1, CDH26, CNGB1, NDST4, GNRH1, HTR3B, CSRP1, MED29, PAF1, SP140, PCDHB9, PON2, GATA1, OR6X1, GOLGA8S, MRPS10, SMIM10, CTTN, RAB11A, ZNF234,
FBXW10, BNIP5, CCDC66, ZNF614, ZNF222, UGT2A2, KIDINS220, CCNI2, TEX13D, EI24, OR2B3, AMMECR1, GNG5B, SERPINA10, SLC14A1, CCDC32, PTPRB, OR1F1, MOCS2, KIAA1210, KRTAP19-8, SPINK6, CDKL1, BLOC1S2, IL1B,
C8A, NSG1, SRY, MOBP, MCM7, GLI3, ZNF595, SPATA46, CR1, IKZF4, MAGEB3, POPDC2, AMOTL1, MITF, KNL1, TNIP1, RTL1, AREG, GATAD1, PDCD1LG2, MMAB, OR52B4, IL27, SLC30A9, IGSF1,
DCP1A, CPLX2, MICAL2, ERICH3, ATOH1, RPL10L, CLK4, TMED8, SAMD15, MRPL30, KRTAP2-3, SLC17A1, CDKAL1, ERBB2, CISD2, ZNF333, ADGRE3, CTNNA2, ZNF730, ANKRD37, GNG8, SLC35F3, LRRC52, SELENOM, OR1B1,
SGCA, KDM1B, TPMT, HOXA10, HOXA10-HOXA9, PIK3C2G, CRISPLD2, SOD3, CTPS1, DGCR6L, CDKL3, UGT8, IP6K2, GNL3, CLVS1, PCDHA1, OOSP1, ZNF740, SCGB2B2, CD40LG, ANXA2, C3AR1, DTD2, AMY2B, RCOR3

Link: https://ncbi.nlm.nih.gov/gene/5449
